# nuclear-transcribed mRNA poly(A) tail shortening

Organism: Arabidopsis thaliana
Source: Gene Ontology annotations
Aspect: biological process
Evidence codes: IBA biological aspect of ancestor; IDA direct assay; IEA electronic annotation; IGI genetic interaction; IMP mutant phenotype

Shortening of the poly(A) tail of a nuclear-transcribed mRNA from full length to an oligo(A) length.

Genes annotated directly (5):
- AT1G31500 (DNAse I-like superfamily protein): acts upstream of or within, IDA PMID:26619288
- AT2G45620 (Nucleotidyltransferase family protein): acts upstream of or within, IDA PMID:33637717
- CAF1a (Polynucleotidyl transferase, ribonuclease H-like superfamily protein): acts upstream of or within, IMP PMID:19065152 | involved in, IEA
- CAF1b (Polynucleotidyl transferase, ribonuclease H-like superfamily protein): acts upstream of or within, IMP PMID:19065152 | involved in, IEA
- PAB5 (poly(A)-binding protein 5): acts upstream of or within, IGI with SGD:S000000967 PMID:8776896

Genes annotated directly: involved in, IEA (5):
AT5G10960 AT2G32070 AT1G15920 AT1G02080 AT1G80780

Genes annotated directly: involved in, IBA (8):
AT5G62910 AT5G12980 AT1G74870 AT1G07705 VIP2 AT4G30900 AT5G60170 AT3G45630

Identifier: GO:0000289
Parent terms: is a nuclear-transcribed mRNA catabolic process; part of nuclear-transcribed mRNA catabolic process, deadenylation-dependent decay
